detoxification of copper ion
Mus musculus, Gene Ontology annotations

Any process that reduces or removes the toxicity of copper ion. These include transport of copper away from sensitive areas and to compartments or complexes whose purpose is sequestration of copper ion.

Identifier: GO:0010273
Parent terms: is a detoxification of inorganic compound; part of stress response to copper ion
Child terms with annotated genes: cellular detoxification of copper ion (1)
Aspect: biological process
Evidence codes: IBA biological aspect of ancestor; IEA electronic annotation; IGI genetic interaction; IMP mutant phenotype; ISO sequence orthology; ISS sequence or structural similarity

Genes annotated directly (7):
- Mt3 (metallothionein 3): involved in, IBA
- Atp7a (ATPase, copper transporting, alpha polypeptide): acts upstream of or within, IMP PMID:7509170
- Mt4 (metallothionein 4): involved in, IBA
- Mt2 (metallothionein 2): acts upstream of or within, IMP PMID:8640230 | involved in, IBA
- Park7 (Parkinson disease (autosomal recessive, early onset) 7): involved in, IMP PMID:23792957; ISS; IEA; ISO
- Mt1 (metallothionein 1): acts upstream of or within, IGI with Mt2 PMID:8640230; IGI with Atp7a PMID:8640230 | involved in, IBA
- Muc2 (mucin 2): involved in, ISS; ISO

Further genes annotated to more specific terms (1):
Atp7b
